Multiple Chronic Conditions
Homo sapiens, Harmonizome dataset DisGeNET Gene-Disease Associations

Link: https://www.disgenet.org/browser/0/1/0/C3266262
Set type: disease
Association: gene-disease associations curated from genetic association studies
Measurement: genetic association by data aggregation from genome-wide association and other genetic association studies

Genes (872):
SRSF1, CLN3, ERCC2, UGT2B15, XDH, AIMP2, MTX1, NSMCE2, CHRM3, SSTR4, EREG, NR0B2, HSPA5, MAD2L1, NEB, ITGAM, CBLL2, NHERF1, ABCG2, MITF, LXN, POU2F2, CTSB, PRSS57, GSTK1,
CD36, CD44, ELAVL2, CRYGD, SMARCA1, IL10, HLA-DMA, BDNF, CDK9, KLK3, ARTN, PITX2, SLC14A2, DCT, GSTM1, SIM2, NAF1, CCL5, CYP1A1, USB1, NUCLEOLIN, PATJ, KISS1, HK2, ZGLP1,
NR2E3, PALB2, COPS8, SBNO2, LRRK2, LY6E, LPAR2, IL32, NTHL1, PIK3CB, FOXP3, ACBD3, KDR, LRP1, PAFAH1B1, MAP2K1, LTBP4, TSC1, BCAR3, SLC9A3, TEF, HNRNPC, MAU2, PCSK7, MGMT,
BTK, SUMF2, ABCC6, IDH2, GAL, CASP9, OPRM1, DDC, TYR, IFITM3, VWF, HSF1, ACKR5, CHEK2, BCL2L11, UTS2R, PSEN1, DMRT1, FKTN, NRGN, PIM1, SMN2, CUBN, SNAI1, LRP2,
SPATA16, CRBN, BGLAP, APP, RARS1, ACAD8, PPARGC1A, NRAS, SH2D3C, PROZ, GRHL3, ABCC4, NOTCH1, ADAMTS13, CRH, CCR2, MLH1, CASP3, HLA-A, COL7A1, STAB2, PIK3CA, OPRD1, TLR1, AKR1A1,
NEO1, MOB4, PRKCA, ACSS2, PDZK1, CCND2, AIMP1, AR, LDLR, IL1A, CPQ, CUEDC2, FLT3, USH1C, LRP8, BLTP1, PGPEP1, HPGDS, MSL2, BAK1, CDKN1A, BCL2, SLC29A4, ACACA, PTHLH,
SRM, BMS1, NHERF4, BCL9, CTCF, UBE3A, TRAF7, RACK1, CSPP1, BRD2, CP, CFD, HNRNPDL, TRPC6, SMUG1, ATAD2, G6PD, OPN4, MYCBP, CISD2, ABCA1, KCNK3, STAT3, PIK3CG, GJB6,
DSP, AZIN2, MPDZ, ACE, IL17D, NLRP3, CCN2, NFE2L2, WWTR1, CLU, GPR42, ACTBL2, HRH3, SMN1, GSTT1, CD9, AIP, SI, MCL1, POU2F1, PDC, NRSN1, BCAR1, BGN, CCNT1,
CHEK1, PTPN6, PLB1, SHBG, ABCB6, ADRA2B, PDE4B, CYP3A4, CISD1, ACKR3, NF1, TNNI3, SARS1, MYRF, PLEC, SIRPB1, GIT1, ALB, ACCS, ATP2A3, PROM1, CD47, SLC9A6, EPGN, HP,
PTEN, MTHFR, PNPLA3, SF3B1, TTN, MAX, HLA-DPB1, SLC6A4, PKD2L1, KCNK2, APOC2, AMY1A, SENP6, DPY19L2, EDA, BCR, STT3B, COL11A2, ABO, TPPP, ERCC1, DYRK1A, EPAS1, MYC, MPO,
HSPA4, IL24, CTNS, NR1I2, SNURF, RBM39, A2M, LAG3, CX3CL1, ENO2, MPZ, SURF1, IL4R, FOXO1, ALK, TGFA, FHL2, HAVCR1, DHCR24, NHERF2, INS, LSAMP, GRIA3, PKD1, STRA6,
NPEPPS, LDHA, SYNM, ACLY, WWP2, KLRK1, PIN1, BMP2, CARS1, MXI1, ETV4, TBC1D9, WNK1, AMY1B, CCND1, EMP1, DCC, GCG, TSG101, SARS2, MYCN, PLK1, GLRA3, WWP1, CARD11,
EEF1E1, SCN5A, HSD17B6, NOS1AP, PMS2, PDLIM7, CARS2, CTSC, PRNP, PDZRN3, RSAD2, SFTPA2, HDGFL2, C1QBP, ABCA4, CALCR, RAN, MLXIP, CFTR, EWSR1, TET2, THBS1, TIMELESS, CTNND1, DNMT3B,
GFAP, STAB1, SLC22A2, SLAMF1, TNFRSF17, CHFR, GPKOW, BIRC6, PARK7, PABPN1, TLR2, EGFR, AKT2, ALPI, PPIG, S100A12, SLC12A9, PEBP1, EXT2, CXCR6, MTG1, OTOF, CD80, GPT2, SMC3,
SERPINA3, HIF1A, SAFB, NBN, MMP2, BID, ALOX5, GRM5, DAXX, PTPRC, CD28, PCSK6, CYP2B6, MYD88, ABCC1, CD14, LAMP3, TSPO, NFKB1, TXNRD3, SNRPN, SMIM20, ANXA2, TYROBP, AGT,
CLEC6A, PRDM6, XK, SRL, GCGR, CRISP2, RAF1, DNMT1, S100B, COMT, TLX3, PMP22, CSE1L, FHL5, SLC28A1, SLC39A14, DNAJB1, TRIM25, SLC2A2, IFNG, PLP1, MAOB, HPRT1, FOXM1, NQO1,
FURIN, AIRE, CTAG1B, IL17A, HDAC1, CCL28, CDK1, TAL1, SOAT1, DLG5, FLVCR1, MMP7, ATXN2, TGFB1, EHMT1, HAND2, SS18, NCR3, CTF1, CETP, NME1, SLC22A6, SLC28A3, MYDGF, LCN2,
CXCL14, CDKN2A, TNF, C9orf72, TMED2, GJA1, GLI2, ASL, CHDH, TMSB4X, GRIP1, ACTG1, SYN1, TREM2, CD8A, NDC1, CCL2, TDP2, SLC1A5, BRS3, ABCB1, SOCS1, RELA, CLEC7A, FHIT,
CD48, APEX1, PIGF, BTLA, BMI1, IGF1, FAH, PYGO2, KRT20, DCD, FYN, SOD1, ENPEP, CDH1, ERAP1, GLI3, SARDH, GRB7, ACR, CDX2, TSPY10, CASR, SDS, LYPD4, TBX5,
H2AB1, KITLG, TNFRSF11B, SDHB, CD200R1, CTAG1A, GGH, DECR1, NLN, ABCC3, COMMD3-BMI1, OCRL, F3, GADD45G, ACHE, DDX53, LMX1B, LYZ, DEK, CPNE1, RANBP2, CALR, WNT4, CYBB, MET,
SPARC, SORD, AKR1C3, CISH, CCHCR1, NOS2, KL, SFTPA1, PRPF19, F2RL2, HMOX1, TRAP1, NBEAL2, EXO1, TNIP1, GADL1, ATAD1, MAML2, ERBB2, DISC1, MS4A1, POLR2B, SEPTIN9, CAT, SLC17A5,
SLC31A1, BEST1, GLP1R, DARS2, SATB1, TNXB, DHFR, NR5A1, BAP1, ACSL1, SIPA1, SLC11A2, AMACR, FUS, SBNO1, SGMS1, MSL1, SOCS3, GJB2, BAX, NOC2L, ALDH3A1, PRTN3, AQP9, TH,
MARCHF8, MDM4, MAPK3, IL2, HGF, GATA1, PDIA3, AMY1C, MGAM, PLAT, TARDBP, CARD8, DNA2, TGM2, IL7, CHMP2B, MSC, SLC14A1, SSX2, SLC1A3, CD6, PMEL, LRP1B, RASSF1, PTGS2,
TAAR5, ZBED1, GOSR2, FAM53B, CEACAM5, ATR, REN, GAPDH, MCAM, IGFBP3, ICAM1, SYCP1, CD274, ANKRD36B, IL1B, ADM, RAD18, HNRNPL, APOB, SKIL, LRATD2, ATP6AP2, ROR1, CAVIN1, IL3,
CRYZ, PTX3, TSLP, LGALS3, MBL2, NLRP2, FLT4, ATG7, GORASP1, LEP, KARS1, PDZD2, BCL3, RBM45, XCL1, VEGFA, IL27, PKD2, TAT, PRB1, CTBP2, VHL, PELI1, MYOF, SMIM10L2B,
CD53, FGF21, PDCD1LG2, NANOG, GRN, HEPH, BCHE, DRD4, GZMB, IFNA1, SUMO1, PIK3CD, ARHGEF5, AGRP, XIAP, HAVCR2, TRIM24, TXNRD1, DNTT, DYSF, GSR, CRP, PARP1, ABCC2, KLRC4-KLRK1,
DPP4, GPT, ADA2, NOS3, SPZ1, GPLD1, SSX2B, RGN, DAZ4, EPO, PRAM1, KRAS, TSPY3, SORBS2, DMD, PLA2G15, IL6, AKT1, LOC101929726, GPD1, FSCN1, SLC47A1, DYNLL1, TK2, DARS1,
CBL, SP140, XRCC6, SET, MTM1, TWIST1, TOP1, SMS, RAD51, RUNX1, ESR1, PTK7, PLAG1, ALPP, MST1R, SERPING1, ING2, EDNRA, RTN2, CDIP1, CDR2, ORAI1, HGFAC, MAP2K7, SIGMAR1,
ADIPOQ, MCM2, LGALS1, CXCR4, EPCAM, YWHAE, PECAM1, SST, MYLIP, SMIM10L2A, SLC22A1, ILK, NUTM1, CD46, IL18, DNAJC13, MOB1A, IFNA13, EPHA1, KLHL1, THPO, HSPD1, BSG, DNASE1, SQSTM1,
FGF2, MVD, CD69, SDHD, PLA1A, FST, CES1, TSC2, SCARB1, NDN, CACYBP, CLPTM1L, KRT14, DRD5, SNCA, HDLBP, TLR3, CPB2, JAK2, CYP27A1, BRD4, TSPY1, CCRL2, PAEP, CASP8AP2,
EGR3, FN1, ID3, SYT1, PSCA, SELENBP1, PRSS55, CHP1, HLA-B, IFNA2, EGF, HSPA8, BRCA2, ATP13A2, MMUT, ABL1, ACTB, KIDINS220, SELL, IGL, MIA, ADRA1A, CDK2AP1, TSPAN2, TREX1,
SPP1, NLRP1, FBXW11, TAP1, HLA-DRB1, EIF2AK1, TFPI, S100A8, MSR1, PRUNE2, CYP2D6, PRKN, LOC102723971, SLCO6A1, SLC22A16, GPRC6A, NR0B1, HDAC8, CD248, ANOS1, BRAF, SLC8A1, DAZ1, PLA2G7, ASXL1,
POTEM, FLNA, ITGB2, MC5R, HACE1, ALG1, MAGT1, CEACAM1, PLA2G4A, STMN1, PROS1, MMRN1, NHS, CXCL8, ZNF654, RPS19, BACE1, SEPTIN2, HRH2, UCP2, ROS1, ACOT7, IAPP, GPI, RET,
MUL1, BAG1, GSTP1, HTR3A, HMGB1, VDAC1, S100A9, VTN, CD19, TP63, SNRPB2, SYCE1L, CTNNB1, MTSS1, APOC3, TYMS, GRP, YY1, BLM, HFE, ADCY8, SERPINA1, SRPK1, APOE, KLK15,
SLC6A8, SCD, PSAT1, TERT, APEX2, CD34, ASPG, TP53, ACTG2, IDUA, NGLY1, ROCK2, CD200, CYP1B1, BRCA1, PNKP, EZH2, OPRL1, MSH3, TOP2A, PARD3, PAXIP1
